# ZNF133 (zinc finger protein 133)

Organism: Homo sapiens
Source: ChEA3 tissue library, fibroblast
Content: genes co-expressed with the factor in samples of this tissue

Co-expressed genes (300):
AF146191.1, RARRES2P4, AIMP1P2, RP3-355L5.3, RP4-687K1.2, HNRNPA1P45, C9orf152, SLC7A7, NHS, UBE2Q2P12, RP11-136I13.1, CEACAMP11, RP11-492I2.1, RP11-1060J15.5, CGB1, RP11-80I15.1, RP11-380G5.3, ACSM6, BLMH, PCDHB15, RP11-318G8.1, MRPL53P1, STPG4, RP11-474D14.2, RCC2P7,
UBE2FP3, ZBTB24, RP11-178L8.1, ZNF224, CTB-60B18.15, RP11-347J14.4, PCNT, SSR4P1, OR7E33P, AGXT, CTD-2194F4.2, ERCC6L2, RP1-7G5.5, AC083863.5, DDX18P1, RPL23AP66, PLEKHG7, C6orf163, KRT18P40, CICP12, STAG3L1, FAM76B, SMYD4, MTND2P38, RBSN,
APOC4, SMG1P4, ATP2C2, CTD-2651C21.3, NECTIN4-AS1, ANP32BP3, RPL31P52, THEM4, CLEC20A, AC131263.1, RP4-533D7.3, GPR55, SMARCD3, RP11-551L14.4, FAM117A, RASL10A, MTND2P16, LRRC74BNL, SCN8A, CLEC3A, PDCD11, UGT2B4, IGHVII-30-43, DIRAS2, RP11-576C12.1,
TRPV4, MIA2, EIF3EP2, METTL8, L3MBTL1, ESR2, HERC4, RP11-271K11.5, AL132640.1, AC004824.1, AC004824.2, FRMPD3, RP1L1, RP11-534L6.3, LPAL2, AOAH, ZNF157, SLC30A2, POLR2H, ATP5MGL, IYD, CCDC136, SIDT1, NTN5, TAMM41,
PCDHGA8, CTD-2542C24.14, BEST2, MYO1F, OR4G2P, ELL2P1, FPR2, NDUFAB1P1, RASSF6, OR4G4P, FGF22, RPL7AP33, TRIM31, TPT1P10, RP11-430H12.2, UPF3A, AL645728.1, NCK1, ALG9, CTC-360J11.7, AC007347.1, IRGM, LRMDA, CFL1P1, VSTM1,
OGA, ARHGAP42P5, RP11-263C24.3, MAPK12, LINC02210, AC069213.4, SEPTIN14P17, ITIH2, CD22, PIK3CG, RENBP, LMNTD1, WBP2NL, CEP89, C19orf25, RPL35P9, CYP4F8, AC090154.1, VWCE, RP11-339B9.1, RP11-114G11.3, CTD-2521M24.13, CCNH, AC121251.1, DNAJC24,
PAPLN, PTPN7, SENP7, FCRL3, NBEAP1, ACOT8, CCNT2, NAT16, AC104389.32, IGHVII-20-3, MARK3, RP11-153M7.3, ANKRD45, CTD-2623N2.3, CTC-281F24.3, ACSM4, CR1, CLEC4C, PON3, TDG, HSD11B1L, NPIPA7, TASL, G6PC1, SPRTN,
OR10A2, FTSJ3, TIMM8AP1, DENND1B, CTD-2230M5.3, PRR14L, GNG5P3, TRAPPC2B, RP5-1198O20.5, OR7E31P, TM2D1, BMP3, USP15, RASGRP3, KRT18P35, RPL12P20, RNF112, DNAJB14, CH17-5A7.1, CDC40, C2orf81, CGB5, RP11-373N22.4, CCDC200, AC004953.1,
ELOCP30, TBC1D27P, ADAD2, CLPS, FGD5P1, AKR7L, SEMA6B, RP11-16E23.4, BRDT, PGBD2, SLC71A3P, UGT1A1, NGDN, WDR97, SLC14A2, ENOSF1, ZNF396, PBOV1, PIGBOS1, DNAAF1, C8orf34, ARL11, FCSK, TRIM73, ACER1,
LILRA6, SLFN12L, RP11-62H7.2, NYAP2, MKRN9P, GUSBP4, GUSBP3, CACNA1F, AC107081.1, OTUD6A, TCF23, INGX, ZNF169, COG3, AC073657.1, OR10A4, CYP27C1, ZNF562, RP11-270M14.1, HSCB, OR1K1, MAP4K1, AC005086.2, CTC-250P20.2, RP11-80H18.3,
ETF1P2, LPO, TERB2, CLDN20, TMC1, GYG2P1, CA6, ZNF513, CCDC120, CTD-2319I12.3, SEC14L4, PIP5KL1, SMPD3, SLC47A1, LILRB1, RASL10B, COA1, CCDC57, GPHRB, SPDEF, TTLL10, RP11-288K12.1, ITGA2B, AC011290.5, ZNF19,
LRRC37A5P, DHDDS, GNRH1, MAGIX, MAGEB10, MDS2, STMND1, GSTM2P1, LINC03042, CTB-159G17.3, TRPV3, CDH12, AC016712.1, KIAA0408, FAM53C, CFAP97D1, TBC1D3L, CFP, PMS2P1, ABCA3, LAIR1, APOF, TERB1, CNTNAP3, FAM13A
